Organism: Homo sapiens
Source: MSigDB 2026.2.Hs, Human Phenotype Ontology

Members (147):
SH2B3, TAF1A, RTEL1, PARN, PSEN1, PLEC, ZBTB16, BCOR, SURF1, CYB5R3, DSG2, PRDM16, ACADM, PYGM, DOLK, TNNI3, TNNT2, COLQ, TACO1, SFTPC, LAMA4, HAND2, GATA4, CYB5A, NKX2-5,
GATA6, STAT3, SFTPA2, ABCC9, FLNC, SCO2, MYPN, TERT, SDHA, JPH2, ANKRD1, GYS1, RARA, LMOD2, SMAD3, GYG1, MAT2A, PPCS, SCO1, TAFAZZIN, MYH7, TXNRD2, COX10, MT-TS1, THSD4,
COA8, TGFBR1, CSF2RB, BAG5, MYH6, TPM1, PML, COX15, LMNA, PRKAR1A, ELN, TMPO, FAM13A, CSRP3, DSP, TRMT5, RAF1, PIEZO2, SOX17, EPOR, BAG3, ACTC1, MT-TN, FHL2, HEY2,
SLC25A4, TNNC1, RRM2B, ENG, TERC, VCL, FBN1, GET3, TLL1, PRKG1, FASTKD2, IRF2BP2, DES, LAMB2, JAK2, COL13A1, DNA2, CRYAB, TBX20, NRAP, NUMA1, CAP2, MYLK, NEXN, NABP1,
NPM1, PSEN2, PLN, MFAP5, TGFBR2, EIF2AK4, SMAD4, DMD, MYH11, TGFB2, ATP11A, TCAP, SGCD, GATAD1, SCN5A, SMAD2, AGR2, LDB3, FOXE3, POLG, CITED2, ZMPSTE24, NEB, ABCA3, STAT5B,
VEZF1, POLG2, COX6B1, MUC5B, SFTPA1, RBM20, TBL1XR1, TWNK, TGFB3, STN1, FKTN, FIP1L1, MYL3, RPL3L, ACTA2, SLC34A2, EFEMP2, LOX, TTN, DPP9, ACTN2, MYBPC3

Gene list: HP_EXERTIONAL_DYSPNEA
Exertional dyspnea. Perceived difficulty to breathe that occurs with exercise or exertion and improves with rest. [PMID:29763022]
Exact source: HP:0002875
